# cellular response to tumor cell

Organism: Rattus norvegicus
Source: Gene Ontology annotations
Aspect: biological process
Evidence codes: IEA electronic annotation; ISO sequence orthology; ISS sequence or structural similarity

Any process that results in a change in state or activity of a cell (in terms of movement, secretion, enzyme production, gene expression, etc.) as a result of a stimulus from a tumor cell.

Genes annotated directly (4):
- Igfbpl1 (insulin-like growth factor binding protein-like 1): involved in, ISO
- Txnip (thioredoxin interacting protein): involved in, ISS; IEA; ISO
- Notch1 (notch receptor 1): involved in, IEA; ISO
- Notch2 (notch receptor 2): involved in, IEA; ISS; ISO

Identifier: GO:0071228
Parent terms: is a response to tumor cell; is a cellular response to biotic stimulus
